# Fanconi syndrome

Organism: Mus musculus
Source: Alliance of Genome Resources disease annotations
Evidence codes: IEA electronic annotation; TAS traceable author statement

A renal tubular transport disease of the proximal renal tubes characterized by glucosuria, phosphaturia, generalized aminoaciduria and HCO3 wasting.

Associated genes (6):
- Hnf4a (hepatic nuclear factor 4, alpha): implicated, TAS (Hnf4a<tm1Sad>) PMID:30046000 | implicated via orthology, IEA based on Hnf4 (Dme)
- Whamm (WAS protein homolog associated with actin, golgi membranes and microtubules): implicated, TAS (Whamm<tm1b(KOMP)Wtsi>) PMID:38598293
- Slc34a1 (solute carrier family 34 (sodium phosphate), member 1): implicated via orthology, IEA based on SLC34A1 (Hsa)
- Lrp2 (low density lipoprotein receptor-related protein 2): implicated, TAS (Lrp2<tm1Her>) PMID:10514418
- Ctns (cystinosis, nephropathic): implicated via orthology, IEA based on Ctns (Rno)
- Hnf4g (hepatocyte nuclear factor 4, gamma): implicated via orthology, IEA based on Hnf4 (Dme)

Further genes annotated to more specific terms (3):
- Ehhadh (enoyl-Coenzyme A, hydratase/3-hydroxyacyl Coenzyme A dehydrogenase)
- Gatm (glycine amidinotransferase (L-arginine:glycine amidinotransferase))
- Ndufaf6 (NADH:ubiquinone oxidoreductase complex assembly factor 6)

Identifier: DOID:1062
Synonyms: adult Fanconi anemia; adult Fanconi syndrome; congenital Fanconi syndrome; De Toni-Debre-Fanconi Syndrome; deToni Fanconi syndrome; Fanconi-de-Toni syndrome
Parent terms: is a syndrome; is a renal tubular transport disease
Child terms with annotated genes: Fanconi renotubular syndrome 1 (1); Fanconi renotubular syndrome 2 (1); Fanconi renotubular syndrome 3 (1); Fanconi renotubular syndrome 4 (1); Fanconi renotubular syndrome 5 (1)
